Organism: Mus musculus
Source: Mouse Genome Informatics, Mammalian Phenotype annotations of single-gene genotypes

Genes whose perturbation gives this phenotype (1):
- Sp6 (trans-acting transcription factor 6): Sp6<tm1.1Ibmm>/Sp6<tm1.1Ibmm> PMID:18297738

Phenotype: abnormal Hertwig epithelial root sheath morphology
any structural anomaly of the bilayered epithelial sheath formed from the fusion of the inner and outer enamel epithelia below the level of the cervical margin of the crown; in mammals, HERS is a transient structure and fragments to form the epithelial cell rests of Malassez; HERS cells appear to be involved in the initiation of the root formation process, in root elongation, and in stimulating both cementogenesis and root dentinogenesis
Identifier: MP:0030525
Synonyms: abnormal epithelial root sheath morphology; abnormal HERS morphology
Parent terms: is a abnormal tooth root morphology
